Set: postsynapse
Species: Homo sapiens
Database: Harmonizome dataset SynGO Synaptic Gene Annotations
Set type: biological term
Association: gene-biological terms associations from curated gene annotations
Measurement: association by literature curation

Genes (263):
RGS12, DACT1, ATAD1, LATS1, RHOG, SYT3, KIF17, TFRC, MMAB, SEPTIN11, AGO2, EPB41L3, SHROOM4, ARFGEF2, DSTN, CALB1, C9orf72, PRAF2, EIF4B, HIP1R, LIMK1, STAU2, PALM, ADD1, RASGRF2,
TRIM3, CYFIP1, EIF4G1, SPTBN1, WASL, SERPINB8, FXR1, CPLX1, TENT2, KIF2C, PUM2, VASP, PRKAR1B, KIF1A, GNA13, SLC18A2, AP3D1, NAPA, VPS52, RNF220, MRTFB, CTTN, NRGN, PRKN, RPS6KB1,
STX4, DDN, PRKACA, RAC3, NCKAP1, ANK3, DBNL, TRIO, SIGMAR1, BCL11A, VPS35, SUMO2, PSD3, NGDN, CACNA1A, PLK2, CAPRIN1, DOCK4, ROR2, FMNL2, STRN4, MYO9A, NEDD8, SWAP70, ARHGEF15,
CDH1, DNAJB1, AGAP2, TSPAN7, COMT, PAK1, NCDN, BEGAIN, VEZT, CDC42, UBE2M, KIF3A, MARK2, CASKIN1, PRMT8, PTN, DIP2A, UBE2N, CAMKV, CPEB2, LNX1, RAPGEF2, EIF4E, PPP1CC, ARF6,
ARPC2, FZD9, ATR, PFN1, LRFN2, ZDHHC8, WLS, NECAB2, CNN3, CYTH2, PFN2, BIN1, FLNA, TAOK2, MAP2, FAAH, CALD1, NGEF, EEF1A1, PARN, LASP1, CASK, RTN4, SLC24A2, DMD,
SNAP23, MRTFA, DIXDC1, STX3, RPL8, FILIP1, USP9X, CPEB1, ARHGEF2, NSMF, CACNB1, SYT11, ACTR3, CARMIL3, DYNLL2, PTPN1, DGKQ, SIPA1L1, MARK1, RGS7BP, SHH, WASF1, MINK1, NCKIPSD, RHOA,
DOCK1, MPP1, HSPA8, MIB2, STRN3, TRIM47, PDLIM5, SH3GL2, RASGRF1, BRAF, CD44, GNAI1, ZDHHC5, KCNJ6, CAPN1, LAMP1, PTK2, IQGAP1, KIF1B, HNRNPAB, PRKAR2B, PICALM, SMO, RNF138, JAK2,
FGF7, GNAL, PIK3C3, KIDINS220, NCOA2, ADD2, CPEB4, ATP1A3, HTR4, EIF4EBP2, RAB17, EXOC7, APC, ALK, ARHGAP12, ACTR2, ABI3, SNX27, DCLK1, RGS14, PDXP, ADAM10, MAP1B, MYO5A, ICAM5,
SPTB, CPEB3, RPS23P1, WASF3, KIF3B, DOCK10, KCTD8, FGF22, SLC29A1, UBE3B, RAC1, GIPC1, PRSS8, PPP1R1B, ARHGAP39, SPTAN1, SEPTIN9, TRAF6, RMDN3, NOS1AP, CAMK4, CAPN2, GIT1, SRCIN1, GNAS,
FXR2, CRMP1, SYT17, ABL2, STRN, ELMO1, FGFR1, MOB4, KIFAP3, CPLX2, NRG1, PURA, NTRK2, APPL1, RPLP0, EPB41L1, PPP1CA, HNRNPK, ENAH, THY1, SRGAP3, MYO5B, ELAVL1, PSD2, KLHL17,
SLC25A16, NCS1, PTK2B, EPN1, DTNB, CPSF2, APC2, CDK5, PLAT, PHACTR1, HNRNPA3, INA, ERBIN
